G protein-coupled GABA receptor complex (GO:1902712)
Homo sapiens, miEAA, GO Annotations indirect mature

microRNAs (17):
hsa-miR-20a-5p, hsa-miR-26b-5p, hsa-miR-519d-3p, hsa-miR-3680-3p, hsa-miR-93-5p, hsa-miR-507, hsa-miR-106b-5p, hsa-miR-20b-5p, hsa-miR-335-5p, hsa-miR-17-5p, hsa-miR-557, hsa-miR-599, hsa-miR-129-5p, hsa-miR-144-5p, hsa-miR-124-3p, hsa-miR-34c-5p, hsa-miR-450b-5p
